microRNA set: UCGGGAA
Species: Homo sapiens
Database: miEAA, miRBase Seed family mature

microRNAs (1):
- hsa-miR-425-3p
